Organism: Homo sapiens
Source: Probes & Drugs

Targets (6):
- RORC (RAR related orphan receptor C): biochemical pActivity 4.85
- APOBEC3G (apolipoprotein B mRNA editing enzyme catalytic subunit 3G): biochemical pActivity 5.77
- PLK1 (polo like kinase 1): biochemical pActivity 5.99; cellular pActivity 5.99
- GAA (alpha glucosidase): biochemical pActivity 4.3
- FFP: biochemical pActivity 4.3
- DYRK1A (dual specificity tyrosine phosphorylation regulated kinase 1A): biochemical pActivity 5.5

Compound: PD242319
